GO term: aspartate transmembrane transport
Species: Dictyostelium discoideum
Database: Gene Ontology annotations
Description: The process in which aspartate is transported across a lipid bilayer, from one side of a membrane to the other.
Identifier: GO:0015810
Parent terms: is a amino acid transmembrane transport; is a C4-dicarboxylate transport; is a acidic amino acid transport; is a nitrogen compound transport; is a carboxylic acid transmembrane transport
Child terms with annotated genes: L-aspartate transmembrane transport (1)
Aspect: biological process
Evidence codes: IBA biological aspect of ancestor; ISS sequence or structural similarity

Genes annotated directly (1):
- mcfO (EF-hand domain-containing protein): acts upstream of or within, ISS PMID:17442478 | involved in, IBA
